Organism: Sus scrofa
Source: Gene Ontology annotations
Aspect: biological process
Evidence codes: IBA biological aspect of ancestor; IEA electronic annotation

Genes annotated directly (2):
- ZDHHC3 (zinc finger DHHC-type palmitoyltransferase 3): involved in, IEA
- PCARE (photoreceptor cilium actin regulator): involved in, IBA

GO term: protein localization to photoreceptor outer segment
A process in which a protein is transported to, or maintained in, a location within a photoreceptor outer segment.
Identifier: GO:1903546
Synonyms: protein localisation in photoreceptor outer segment; protein localisation to photoreceptor outer segment; protein localization in photoreceptor outer segment
Parent terms: is a protein localization to non-motile cilium
